Organism: Homo sapiens
Source: Harmonizome dataset TISSUES Curated Tissue Protein Expression Evidence Scores
Set type: tissue
Association: protein-tissue associations by integrating evidence from manual literature curation
Measurement: association by literature curation

Genes (2169):
CRAMP1, DENND1B, CTNNB1, BRD1, DGCR8, KPNA6, BICD2, ENO1, C1orf52, CARHSP1, AIF1L, MYNN, CTNNAL1, ADGRB3, DCBLD1, ACTL6A, BAGE3, KPNA1, ARL6IP6, ARHGAP21, MCM7, CTR9, ARHGAP39, CEBPG, FRMD5,
LSG1, CDCA5, CDC26, KPNB1, IARS1, CAMSAP1, KIF21B, DUSP14, FAM241B, LRIF1, DDX5, AFDN, ATN1, FAM133B, BLTP2, IPO7, MPLKIP, CDCA3, KMT2B, GGNBP2, BYSL, DNAJC15, HSPH1, GORAB, KIF13B,
EIF2A, CLASP2, BBX, MIA3, CHD6, MAT2B, DCBLD2, CUL2, CMTM6, MARCKSL1, CSNK1D, COPE, KIF2C, GAPVD1, MSL1, LRATD2, ATP2B2, BANP, KRT18, CHMP4B, CIAPIN1, CCDC61, BAZ2B, GRAMD2B, CASQ2,
UTP4, CTIF, LRRC40, CALM3, FOXI1, COA8, ICAM1, CCDC88A, EFHD2, CDC42EP2, MAD2L1BP, GTF2A1, ABCA7, MACF1, BCOR, CCNK, DERL1, JAKMIP2, MAP2K2, ERRFI1, ERAL1, CHAF1A, MYPN, HSBP1, ANKHD1,
GPATCH2, MAST2, MKNK2, BET1, EEF2K, CTNNBL1, EIF3A, METTL18, C2CD2, MLST8, HDAC7, GLE1, AKIRIN1, ARID4B, MGA, GPSM2, CREB1, DOCK7, H1-2, ALG3, FHL2, NAA38, MADD, ITPKB, ATF2,
M6PR, WASHC4, MBOAT7, NOP53, ATF6, RETREG3, FBXW9, EPHB2, ARID3A, ERCC6L2, MORF4L2, CDCA7L, MAP2K4, HCFC1, ECPAS, VPS50, INTS13, EHD2, METTL2B, HP1BP3, MCM10, FOXP4, RIPOR1, GPBP1L1, HUWE1,
CHRAC1, FRMD6, ERBB2, FNBP1, CDCA2, HMGN1, ILF2, ACBD6, H2AC20, CUL9, AP2A1, IRAK4, AKAP11, MCMBP, FAM8A1, GPHN, CCZ1, KCTD10, GOLM2, CINP, KDM4A, MAPK1, AFF4, IGHMBP2, GPATCH8,
ASCC2, GLI2, MAP2K1, IFITM2, HIP1R, GEMIN4, GIGYF1, AKIRIN2, GTF3C2, MCM9, DNAH17, GMIP, DOCK4, BCL7B, CDK16, FGD1, DDX41, MYO1D, GFPT2, MAP2, BCAR3, BRD2, MED19, HSP90AB2P, AARS1,
HNRNPH3, HSP90AA1, SACK1G, AMOTL2, CD99L2, EXOC8, CSDE1, MTRR, ARNT, HSPA5, MIR4315-2, CDK1, GNL1, KRT74, DBF4, CILK1, EP400, LMNB1, ALKBH6, ISCU, ATP2A2, DNM1, AGTPBP1, HSPA4L, NBN,
NARS1, ASH1L, ARFIP1, CREB3, CHD9, LAP3, DYNC1LI1, FER, ALPP, CDK2, ATP2B1, HMG20A, ELAVL2, CLTC, FANCI, CASC3, CDK9, C19orf33, ASF1A, GKAP1, ATL3, FOXM1, DEPDC1, DCX, MLKL,
MAML1, ITGA2, DONSON, HM13, FOXP1, DTD1, NAA15, KTN1, MYL6, HDLBP, IKBKG, MAP3K2, MTOR, MTSS2, LPP, CDK7, BRCA1, GOLGA3, CYBRD1, FOXO3, KSR1, ANAPC1, AKT1, FAM89B, CYB5B,
DENND4A, MEF2A, EEF2, ATG4B, MED13L, ARHGAP11A, DDX21, CBL, KDM3A, AEBP2, FAM120A, HSPA1B, CTCF, API5, DAP, IRF2BP2, GTF2IRD1, CLSPN, LBH, CWC22, EFNB1, CXADR, ACTR8, CEP192, MPDZ,
LCOR, IFIT3, ATG2B, CCDC88C, DNAH8, ARHGAP23, N4BP3, DOCK6, KANSL3, H4C16, DAP3, DMTN, CCDC9, CREB3L2, ABCD1, BCLAF3, ARMCX3, IQGAP3, KIF18B, MSLN, MAP3K21, CHURC1, ARFGAP2, MCMDC2, H4C1,
ARRB1, HYPK, DPYSL2, CDKAL1, GCFC2, EML3, H2BC12, ESS2, PAXX, MSI2, ABCF1, HNRNPA3, ANAPC2, BICC1, MTMR9, CIC, MAPKAPK5, AHSA1, GPATCH4, LIN54, DAB2IP, HNRNPAB, FASTKD2, APEX2, ACSS2,
LRRC8D, ANAPC4, CHCHD3, CCDC50, HMGCS1, IWS1, FTSJ1, FAM76B, KHDRBS1, KRT1, ERP29, MEF2D, ATF7IP, GRAMD1B, G3BP2, MAST3, ALDOA, KCTD15, CLK4, BAG2, EIF4G1, EPB41L2, APEH, BEGAIN, KAT7,
KCTD7, ARNT2, ESYT2, DENND6A, GOLIM4, HNRNPDL, CHAMP1, AKAP13, MSH3, MAMLD1, CEP97, FAAP100, HIRA, CSNK1G2, DOCK1, LRSAM1, ARHGAP35, EED, CTNNA1, CDC40, EIF5, ANKRD12, ADGRG6, INF2, FBXO9,
ABI1, CKB, HARS2, MEIS1, H4C15, NIBAN1, EPS8L2, MFF, MTPAP, LIMS2, ILKAP, LPIN2, HRH1, CHD3, DSN1, BAZ2A, ATAD2B, KRT13, CCAR1, ARFGAP3, CEP95, DLX2, EAF2, ARHGAP1, MED24,
ADARB1, DNAJA2, F11R, LDHB, DEGS1, BRPF1, LRWD1, EMC4, FMNL3, FOLR1, AMBRA1, INCENP, HEXIM2, CBX1, GAS6, FOXC2, MCM3, E2F7, CAMKK1, FRA10AC1, LARP7, MLLT3, ARID2, MICALL2, FNIP1,
KDM5B, ARMC7, KPRP, LEO1, ECT2, KRT9, DCP2, CAMSAP3, FLYWCH2, H3-4, IGDCC4, FAT1, CDC37, ATXN2, ATAD2, EPS8, FLNB, AMOTL1, MAX, BRIX1, KAT14, EBAG9, KRT10, ARHGAP42, AP1S1,
MARVELD2, CDK17, EIF4A3, ATAD5, MACIR, NAB2, CPEB1, CMIP, MTA1, FAF1, MAZ, KAT5, EXOC5, MED15, BAZ1A, FADD, CAPRIN1, ANKRD13D, EIF2AK3, DHPS, IRS2, CPEB4, GCOM1, KLF3, GTF3C4,
KIF18A, DHX34, CAMK1D, CENPC, MOCS2, LBR, DNAJC5, ADAM17, COPS3, CMSS1, C19orf47, EIF3K, AVEN, ATP6V0A2, MAP3K8, EIF3G, CAND1, ASAP1, HTATSF1, GBF1, MAPKAP1, MNAT1, CRTC2, LMNA, IPO8,
CBX3, CCNE1, ACO2, EPC2, FASN, MAP2K3, BIRC6, AIFM1, MED12, GCLC, MCL1, BCL9, CERT1, CAMSAP2, BABAM1, CLUH, KCTD1, C2CD3, IFT172, EPB41L5, HPS5, CIRSR, FHOD1, HOOK3, DHX33,
MATK, CPSF3, NAA30, KDM2A, ISL2, TMEM131L, CGGBP1, MAPT, DCLRE1A, CDC42BPA, H4C5, APBA3, CASP9, MAPK6, DUSP9, GRWD1, CKAP2, LARP4, EXOC1, CD83, CUEDC2, MKNK1, CENPQ, FNBP1L, ANP32B,
ARHGEF17, GRIPAP1, DDX24, EIF4B, CENPB, KPNA5, EIF5B, AKAP10, MZT2B, AASDHPPT, NAV2, MIS18BP1, HLCS, ERBIN, L1CAM, CLK3, IL1RAP, ARL6IP4, EGFR, MTFR1, CDH13, MEAF6, PATJ, IGF2R, FARP1,
HECTD1, DDX46, COG1, MID1, NAP1L4, INSR, FNDC3A, INO80B, MTMR1, EIF4G3, DNMT1, HIP1, GPKOW, PIMREG, CCT8, ECE1, IKBKB, FGFR3, CRYBG1, BLM, LPCAT4, FSCN1, CPSF1, CBLL1, CSNK1A1,
DMRT3, GAS2L1, CDC42EP4, BDP1, KIF15, ABLIM3, CD58, ITGB3BP, KIF13A, FAM234B, FERMT2, CDC6, ATRIP, FAM114A2, MED16, CLIP1, GRB10, AGFG1, KLC2, MAP3K3, AAK1, EEF1A1, MAPK8, EHMT1, FKBP3,
MAPK14, ARMC10, FDX1, DDX42, CUL5, DIP2B, AAGAB, FLCN, GEMIN8, ASCC3, LUZP1, LNPK, KLHL25, MPND, BRAF, DPF2, EMSY, MINK1, MYH9, HECW2, AAAS, B4GALNT2, CENPU, MRC2, EAPP,
CUL4B, ITSN1, HABP4, ANKLE2, KLF10, DDX27, GSK3A, FRMD8, DFFA, FAM114A1, DPP10, ANKRD17, FBXO30, ARHGEF2, EME1, AFF1, KRT80, MIER3, DENND1A, BARD1, ILF3, MARK1, H1-4, ESPL1, ESCO1,
DEPDC5, GPR158, ABL2, ACLY, LARP4B, CSN1S1, MISP, GRAMD1A, MBNL2, CDC45, MPHOSPH9, KPNA4, KPNA3, PRMT2IP, MDH1, ABLIM1, LAMTOR1, CIRBP, CTTNBP2NL, ALPL, CSNK2A2, EPB41L4A, MIGA2, ELL, DESI1,
GLG1, CARS1, DNM1L, KLC4, MSANTD4, ARCN1, ACAA2, CEP131, BRD9, ETV6, CKAP5, GMNN, CETN2, HMOX1, GAB2, GLCCI1, HSPD1, KIF23, KIFC1, FUNDC1, LEMD2, AMFR, HERC2, DCK, BUB1B,
KRT25, CAMKK2, INPP1, AHDC1, BRAP, CMTR1, EHD4, KDM3B, DDX17, CLCC1, GNAS, KCTD12, ARHGEF11, MITF, HSPA4, KIF3A, MBD3, CCDC66, AMIGO1, ITPR3, COG7, DBN1, COASY, WASHC2C, KRI1,
CHORDC1, H4C4, HDAC3, FNBP4, CDH10, EEF1B2, ELF2, MAPK3, ASPHD1, CCZ1B, DOK1, E2F2, BNIP2, AK6, BIRC2, EPHA2, JPT2, AP2M1, BCL9L, CEP55, KDM1A, ARAP3, GPATCH1, MLLT10, DHX38,
DLGAP4, ENO2, BRD8, GPS1, CDC42BPB, C2CD2L, ARHGAP45, HMGB1, ADAM32, ADGRE5, EPS15L1, MBD1, BCAS3, AP2B1, LRRC59, GTF2E1, MASTL, HSPA12A, GCN1, DNAJC6, CFTR, CBARP, ABI2, AP1AR, CORO1B,
EEF1E1, ABL1, CSNK1G3, GTF2F1, ALG1, MYLK, MPHOSPH10, BCL2L2, FMNL2, CGN, MAP2K5, CHD7, DMXL2, DUSP16, MSH6, FHIP1B, MPZL1, HOMEZ, FOXK1, ARHGEF28, ARL3, MBD4, MAF1, ACAP2, MAGEA1,
CPNE3, DHCR7, CLDN12, CSTF3, CHD4, DYNC1LI2, EXO1, ATR, HCN2, GATAD2B, AMPD2, MIOS, DDX31, EIF5A, LAS1L, ARHGEF1, RAMAC, KLF4, NAF1, GYS1, ATG14, CORO7, DTNBP1, MARCHF7, CHD2,
CDC27, CCND3, L3MBTL2, GOLGA4, MTA2, GOLGB1, MAP7D3, GPI, HLTF, CD59, GNL3, ALMS1, MED12L, MVP, MSL3, LDLR, HNRNPUL1, CEP152, BABAM2, MAT2A, GRTP1, ABCC1, GULP1, MCM5, CHD8,
HSFX2, ELL2, MDFIC, INTS3, MCTP2, CPT2, ELP1, CCDC6, ATP11C, CHMP2B, KALRN, MPHOSPH8, H1-5, AVL9, HBS1L, CD276, KPNA2, CELSR1, MIDEAS, BASP1, CBX8, ELF3, HERC4, NACA3P, EFR3A,
KRTCAP2, MED23, IFIH1, LPIN3, ARMC1, PCLAF, ATP6AP2, CXCR4, ICE2, MAP1A, EPC1, CEP170, ITSN2, KRT7, IRS1, AP3D1, MAP4, DYNC1H1, HSPA1A, MMP15, BAHD1, MAP3K6, ASMTL, APOL2, MTMR6,
CLGN, NAPRT, EXOSC4, DBNL, IBTK, FARSA, DENR, ABCC5, FIP1L1, DPM1, HMGXB4, CDC37L1, KDM5C, EPS15, MYO1C, MVD, EIF3B, MED1, GNA11, HSF1, FIGNL1, H2AX, COPS5, AP4E1, EGLN1,
FUBP1, CREB5, CRTC3, TEPSIN, MED30, JUND, INTS7, EPRS1, GTF2I, CREBBP, MTF2, MECP2, HILPDA, DNAAF2, MED8, DKC1, CFDP1, ARID4A, CEP44, ARFGEF2, FAM174C, MMACHC, CYLD, GMEB2, GORASP1,
GDI2, FLOT1, IVNS1ABP, ARHGAP17, LNPEP, CAAP1, ARPC5L, MRE11, BCL7A, CLASP1, LSM14A, DDX47, CCAR2, ARHGEF7, CHLSN, CASZ1, MAP1S, AP3B1, CDC5L, ERCC6L, KCTD3, HIRIP3, HAUS7, CDKL5, EHMT2,
CCNT1, DNAJC9, MCM4, IREB2, AKAP8, MVB12A, ARID1B, MUM1, EIF3H, MORC2, HSPB8, OGA, ANKRD26, DDX1, HOXC10, BCKDK, CSRP1, DLG1, CAD, CYSRT1, CITED1, CHAF1B, ELOVL5, EVI5, DIS3L2,
ARGLU1, ANKZF1, FXR2, GPN1, INPP5F, LIMD1, MSTO1, AKAP1, CTPS1, AHCTF1, COPB2, DLGAP5, ARHGAP29, ACSL3, LRBA, BRI3, FEN1, MAGED2, GAL, HSFX1, HDAC2, CASP4, EIF4EBP2, ABCB9, CDK11A,
LIMA1, DIS3, FKBP1A, CAV1, MET, EP300, EPB41, BOP1, GRSF1, CD2BP2, MIR1244-1, ATXN1, ISG20L2, GNL2, E2F1, INTS10, DDR2, ACAP3, EIF4H, DPH2, NADK, NASP, GSDMD, DNMT3A, SLF1,
CD44, MIEF2, CDC25C, ABRAXAS1, CYB5R3, MYO5A, CCNO, GFPT1, BUD13, PUM3, DVL2, KANK2, ITGAV, H4C6, GAB1, CLPX, COG3, MON2, CCDC9B, GMPS, CDKN1A, HDAC1, CPM, H2BC5, DSG2,
ANKRD11, GIGYF2, CAV2, HEATR1, ERLIN1, RETREG2, MEN1, HYCC1, LYAR, MTMR2, CDKN1C, MCPH1, JMJD1C, ADM5, HNRNPA1, MAK16, ELK3, CD55, MXRA7, KCTD5, CUL7, HOXA5, DDX51, EPS8L1, KIF21A,
CWF19L2, BLOC1S3, FOSL2, CALD1, ING5, MCM3AP, LUC7L3, DIXDC1, MAP3K1, CHST15, BIRC5, MBD2, HEXIM1, DIAPH1, CDC42EP1, ARPC1A, CDCA8, DNAJC8, MLLT1, ATP6V0A4, MYADM, LSM14B, AP2S1, HDGF, CCNB1IP1,
CTTN, LRRC8A, LRFN4, CLTA, H4C8, CEP350, CCNA2, LRR1, HNRNPH2, EPN2, LPIN1, HOOK2, FRYL, LIFR, CBX5, LATS2, DDX39A, MTCL1, GEMIN5, MLXIP, MALT1, MDN1, ATP2C1, ATP6V1H, BROX,
ERMP1, GEMIN6, JADE1, CPSF6, DPYSL3, EXOSC9, E2F4, MAP1B, WASHC5, FTSJ3, HSPBP1, KANSL1, DST, AKAP17A, MUC1, FXR1, MSN, MNX1, DDX39B, HSPB1, FMNL1, ABCC4, ASXL1, ANKIB1, HRNR,
IQGAP1, DAXX, ASCC1, ATAD3A, KRT14, BMPR2, ATG2A, AMER1, CRTC1, CAPG, CTPS2, CDK13, MTM1, APPBP2, KIF14, ANKRD28, CD2AP, LY75, CEP85, MOCOS, DDX56, HIVEP1, IMPDH2, CHERP, CD27,
CXXC1, C1orf35, LIMK2, CNNM3, MAPKAPK2, DOCK9, CCDC125, CLK1, FCHO2, ELF1, DUS2, DCAF15, APPL1, ABCC2, BNIP3L, DSTN, MED31, DDX20, ITGB4, BCCIP, CSPP1, ADRM1, MICALL1, FBXL20, ETV4,
KLC3, CNOT2, AGAP1, MAP4K2, CPSF7, CRIP2, LRCH3, LMTK2, MORC3, DAB2, MEPCE, MUS81, DCTPP1, CHMP7, ARHGEF10, GSK3B, HERC1, ATG9A, HTT, LARP1, MSH4, EIF2AK2, ITPRIPL2, ATF7, MARF1,
LIG1, BACH1, ARHGEF18, CCNB1, BAZ1B, HECTD4, JPH1, HASPIN, ADCY8, FBXO5, ENAH, ADNP, MPG, DNAJB6, FNTA, LSR, DNAJC17, NACC1, CGAS, GMEB1, CA9, ARFGAP1, GORASP2, H1-3, BZW2,
HINT3, MYO10, BET1L, IP6K1, EPB41L3, CDK12, CDK18, CTDNEP1, AKAP8L, KNL1, FOXC1, DHX30, CENPE, IQSEC1, LARP1B, BRD7, EIF4ENIF1, AXL, ACD, ALKBH5, CUL4A, ITGB1, METTL3, EHBP1, FMO2,
FZD6, AKAP6, BAG6, MAP4K4, LYN, FAM110B, C1orf198, EMD, NAT10, ADGRG1, BRIP1, APBB2, G3BP1, IGF2BP1, KDM1B, H4C3, GAS2, AFAP1, LRRC47, INTS1, HNRNPH1, MIER1, DDX11L8, KRAS, CPNE5,
DR1, CAST, EDC4, MYO18B, ABCF3, FOXA1, CSNK2B, KCNK5, FARP2, INTS6, ARHGAP5, DDX23, DCP1B, HAUS1, EIF4A1, LTV1, AHNAK, APC, ANXA1, CTU1, H2BW2, ELAC2, H4C11, ATXN1L, CNTROB,
DCTN1, EIF2AK4, CEP76, HNRNPA2B1, DIDO1, DHX9, CAP1, KIF20A, BLOC1S2, BCL2L12, CAMK2D, MKI67, MAVS, CTBP2, HEATR5B, MAPRE3, HOXD9, EZH2, MED17, CREBRF, DHRS4, DOT1L, ADAR, GRK5, KRT2,
BOD1L1, KAT6A, MAPRE2, ICE1, ESF1, GPANK1, CDT1, CHML, ANKS1A, LRCH4, CNKSR1, FBXO38, ADCY6, MAP3K7, EFCAB5, GTF2F2, TMEM94, RUBCN, ABCA2, CUX1, BANF1, ELK1, DCP1A, NBAS, ATL2,
CEP72, CANX, BRD3, MAP2K6, SACK1H, KIF7, DNAJC19, EDC3, MRTFA, LYST, IGF1R, MGME1, NAB1, DNTTIP2, ELFN2, FYN, DAGLB, EI24, JUNB, CLINT1, MCM2, FOSL1, MAP7D1, GTPBP1, KIFAP3,
CIAO3, ADD1, CTAG2, CREBZF, ARHGAP4, ITPR2, CALM2, BZW1, BCR, FBL, ATP1A2, INTS12, CEP43, ALPI, NAP1L1, DDX52, MICAL3, E2F8, GAPDH, BIN1, AMD1, MYH10, FBLL1, ABRAXAS2, AFF3,
MGRN1, CLN6, ATP2C2, BRWD3, N4BP1, ESCO2, FLG2, MBIP, EFTUD2, JADE2, KIAA0319L, GOLGA2, HELLS, CDK5, TASOR, NACA, ENOX2, COBL, VSIR, HSPE1, AGPS, EBNA1BP2, CDC20, EVPL, NAGK,
DDX54, FGD6, DCAF6, ATG7, DICER1, E4F1, FRK, ANXA5, AIDA, MRGBP, IQCB1, FN1, CAPZA2, KTI12, MCM8, DAPK2, EYA4, DSP, GINS4, GRAMD4, CLK2, ERF, MED13, BRF1, GOLGA1,
PHF24, MINDY1, SACK1D, ATXN7L3, ACBD5, EIF3J, DHX57, ADGRG2, JUP, EXOC4, HDAC4, NBEAL2, EPN1, CDC16, FZR1, FASTKD5, MECOM, CAMK2G, POGLUT2, AHNAK2, EIF2S2, APBB1IP, ARAF, MAFK, DHX16,
HJURP, MOV10, SHTN1, DOCK5, ATM, IGF2BP3, COPA, DMBX1, RIOX2, ARFIP2, CRIM1, IK, LUC7L2, CWC15, BECN1, MICAL1, KIF24, MYO1E, ACSL4, CDKN2AIP, ANAPC7, NCBP3, CBX4, CEP68, GIT1,
LCK, CCNL2, EPB41L1, MAFG, FOXJ2, DNPH1, HGSNAT, IRF2BP1, DCTN2, ACBD3, ARHGEF12, CDC25B, KGD4, LIN37, FLVCR1, GOLGA5, CABLES1, DTNB, H4C13, MED14, ARID1A, KRT8, H4C9, ATAD1, MPHOSPH6,
CFL1, HGS, LEMD3, DNAJA1, ACIN1, CENPH, FKBP4, MACROH2A1, HEATR6, LUC7L, ACACA, BUB3, LMNB2, ARVCF, GTPBP4, MLH1, MARCKS, DRAP1, CC2D1A, BIN3, DOCK10, MPP7, DHX36, CASP8AP2, MATR3,
DUT, CEP250, METAP2, CDC123, EEF1D, EEA1, DNAJB4, ENOX1, AZI2, CARD14, ASS1, APAF1, NAA50, ITIH1, MAP7, CDC73, GTF2B, CBX6, MCRS1, CRKL, CENPL, KANSL2, CMBL, ETS2, ATF1,
CDK5RAP2, HNRNPD, KIF22, NIBAN2, CENPV, CDK14, GAS2L3, KATNA1, LLGL2, ARHGEF40, HOOK1, BCL2L13, NAV1, FLYWCH1, BMS1, FANCA, MYO9A, LRP10, LSM11, ATF4, MFAP1, CASKIN2, FMR1, DDX11, GAK,
EIF3F, MIF4GD, CDK19, EPM2AIP1, CLASRP, ASAP2, DTX3L, TSLIG2, AURKB, H1-10, EDF1, MYC, EXOSC2, DTX2, CTBP1, MCM6, CHCHD6, INTS8, MIS18A, GADD45GIP1, DDX59, HNRNPL, MYOF, METTL13, MARS1,
ARHGEF5, DNTTIP1, ADAM9, DBP, LMBRD1, MAP3K5, MAD1L1, KIF3B, HNRNPF, C14orf93, MELK, CUL1, MTRES1, LRRFIP2, HMMR, ANK1, LNX2, CEBPZ, MTX3, IFI16, ALYREF, ARPP19, HMGA1, HNRNPC, LASP1,
CDV3, HACD1, LMO7, DNAJC1, COPS8, MYH15, FLII, GATAD2A, DIAPH3, BCLAF1, EXOSC10, AKT2, DENND5A, ENTREP3, EML4, JKAMP, ITGB1BP1, INPPL1, IPMK, EIF1, MYBL2, LIMCH1, AIMP1, COLEC11, ABCB1,
FANCE, MICU2, EIF3E, PALS1, EIF4EBP1, BST2, LDLRAP1, HSPA8, CFL2, DNER, ESRP2, BCAR1, LYSMD3, HELZ, HSP90AB1, CHUK, BCKDHA, AGAP3, KDM2B, ARID3B, H4C2, BRF2, KCNH5, COIL, CKAP2L,
ATG16L1, MRTFB, ACOX1, CKAP4, ACSL5, ERCC6, KDM5A, DENND5B, ARHGEF16, IMPA1, MARK3, GUK1, FKBP5, MYO18A, BEND7, G6PD, FKBP15, GLI4, METTL16, FLNA, CENPF, MPP1, AJUBA, KIF4A, HMGN5,
BMP2K, KIAA0232, ANKRD27, ACACB, FLAD1, CNOT4, CPNE8, FOXJ3, MARK2, AHSG, KIF1C, INO80, CSNK1E, KLHL4, CENPN, CLN3, CRK, DMD, ISOC2, MIEF1, CBLB, ARHGAP12, DDX50, EIF6, MINDY3,
FNDC3B, C2CD5, AMIGO2, HNRNPM, FTH1, GPRC5A, BCORL1, DUS3L, ELF4, EIF2AK1, MAPK7, CPEB3, CALM1, ATXN10, GIT2, DBR1, LOXL1, ASH2L, KIF1B, MPRIP, ASPH, BAG3, CCNB2, FRS2, CLMN,
DNMT3B, CARMIL1, GCC1, HECA, ASPM, ATRX, FAS, BRD4, DNMBP, DNAJA4, CHD1L, LIG3, MEA1, HIGD1A, CCNY, KIZ, EEF1AKMT2, CIT, GPAM, B2M, MUC2, CCNT2, CCNL1, MMGT1, CHTF18,
BCAS2, ADCY9, CLNS1A, MMS19, KIDINS220, DIMT1, AFTPH, ENOSF1, GATA6, HNRNPLL, KIF9, EIF4G2, EPHB3, CHEK1, AHCYL1, BPTF, HACD3, CSTF2, KLF16, BAIAP2L1, LIMK1, HAUS8, DEK, CPD, LRRFIP1,
DTL, KHSRP, MAPK4, ATP7A, DOCK8, IPO9, DENND4C, LATS1, KIF11, RMP64, AKT1S1, ATP13A3, DCAF8, KIF5B, KNSTRN, CTDSPL2, BRAT1, CCDC137, DVL3, GCC2, CTDP1, LHPP, GTF3C3, DCLRE1C, JAGN1,
B4GALT1, KRT17, HAVCR1, ARFGEF1, MLF2, ERC1, CENPA, NAPG, MTDH, ASXL2, HNRNPK, DDX55, KIAA1217, CALU, ANKRD54, LIN9, JPH2, ANKS6, CTU2, GNG12, ANP32A, CCNE2, CEP170B, IER3, DNAJC21,
MYCBP2, ESYT1, LRRC41, BAIAP2, BORA, BLZF1, MTFR2, MYSM1, DDHD1, DYNC1I2, EPOP, CEPT1, AUP1, COBLL1, KANK1, DDI2, AKAP12, FOXK2, C1QBP, FYTTD1, MYO5B, IPO5, FERMT1, EIF1AD, BRWD1,
BNC2, EXOSC3, USF3, CAMK2B, ARAP1, BRPF3, CIP2A, GPRC5C, FANCD2, ANTXR1, GTSE1, LDHC, MAP3K11, BCL7C, MIR4315-1, MTMR14, FAM13A, DLG5, EIF2B5, HMGN4, GLYR1, CDK10, KATNIP, BLVRA, IL6ST,
AMMECR1, DHX8, COG5, DHX29, EHBP1L1, IRF2BPL, CCDC86, MRPS16, DNAJC2, ESRRA, SLF2, C9orf78, DAPK3, HS1BP3, GRK6, ENSA, EHD1, CUX2, INTS5, KIAA1549, BLTP1, MDC1, CPSF2, DYRK1A, IGF2BP2,
DMAP1, LGTN, ATP13A1, HAUS6, KMT2A, CBFB, MRTO4, GPAT3, EIF2B4, FOXO1, CHMP5, FUBP3, EAF1, CDS2, DDX3X, CERS2, DNM2, AHI1, GTF3C1, CHD1, EIF3D, CCNYL1, ASF1B, CELSR2, KNOP1,
CREM, FSAF1, DBI, CENPT, BSG, CDYL, VIRMA, CABLES2, MTUS1, CTNND1, HMBOX1, ARFGEF3, DDX10, GRB2, ECD, AATF, EXOSC1, ITPR1, MCAM, CLTCL1, POLR1G, LMF2, MTMR10, AURKA, NAA10,
ARHGDIA, ITPRIP, CNOT3, GINS2, KCMF1, EPHB4, L3MBTL3, BAG1, BUB1, ABCC10, DSG1, CIZ1, ATXN2L, AHCYL2, GFER, CHMP3, CCDC25, BAP1, HRAS, DZANK1, MTBP, MYO9B, HSP90B1, EMG1, KHDC4,
MTMR3, BAD, GRB7, HMGN3, AXIN1, ERO1A, JUN, CDR2, ANLN, ALS2, GPSM1, IFT43, ELAVL1, CABIN1, EXOSC5, IRAK1, BNIP3, HNRNPU, CELSR3, DDB2, ABCC3, CPSF4, EVL, H4C14, LIN52,
JMY, LTBR, ADD3, CHTOP, JPT1, KRABD2, MRPS18B, H4C12, CCT2, DOCK11, TLE5, KRR1, CCNH, MYBBP1A, CBFA2T2, CLCN7, JADE3, JAG1, CDC23

Set: cervical carcinoma cell
A cancer cell of the uterine cervix (the neck of the uterus). (BRENDA Tissue and Enzyme Source Ontology, BTO_0000180)
